Disease: systemic lupus erythematosus
Species: Danio rerio
Database: Alliance of Genome Resources disease annotations
Description: A lupus erythematosus that is an inflammation of connective tissue marked by skin rashes, joint pain and swelling, inflammation of the kidneys and inflammation of the tissue surrounding the heart.
Identifier: DOID:9074
Synonyms: disseminated lupus erythematosus; Libman Sacks disease; lupus erythematosus disseminatus; SLE; SLEH1; SLE - systemic lupus erythematosus
Parent terms: is a connective tissue disease; is a lupus erythematosus; is a Inflammation
Child terms with annotated genes: lupus nephritis (59)
Evidence codes: IEA electronic annotation

Associated genes (172):
- adamts13: marker via orthology, IEA based on ADAMTS13 (Hsa)
- apcs: implicated via orthology, IEA based on CRP (Hsa)
- apoa1a: implicated via orthology, IEA based on APOA1 (Hsa)
- apoa1b: implicated via orthology, IEA based on APOA1 (Hsa)
- blk: implicated via orthology, IEA based on BLK (Hsa)
- c1qa: implicated via orthology, IEA based on C1qa (Mmu)
- c3a.1: implicated via orthology, IEA based on C3 (Hsa)
- c3a.2: implicated via orthology, IEA based on C3 (Hsa)
- c3a.3: implicated via orthology, IEA based on C3 (Hsa)
- c3a.4 (complement C3a, tandem duplicate 4): implicated via orthology, IEA based on C3 (Hsa)
- c3a.6: implicated via orthology, IEA based on C3 (Hsa)
- c3b.1: implicated via orthology, IEA based on C3 (Hsa)
- c3b.2 (complement C3b, tandem duplicate 2): implicated via orthology, IEA based on C3 (Hsa)
- c4b: implicated via orthology, IEA based on C4A (Hsa), C4B (Hsa), C4b (Mmu)
- ca2: implicated via orthology, IEA based on CA2 (Hsa)
- cahz: implicated via orthology, IEA based on CA1 (Hsa), CA2 (Hsa)
- cast: implicated via orthology, IEA based on CAST (Hsa)
- ccl35.1 (chemokine (C-C motif) ligand 35, duplicate 1): marker via orthology, IEA based on CCL4 (Hsa)
- ccl35.2: marker via orthology, IEA based on CCL4 (Hsa)
- ccl38.1: implicated via orthology, IEA based on CCL2 (Hsa)
- ccl38.6: implicated via orthology, IEA based on CCL2 (Hsa)
- ccr11.1: marker via orthology, IEA based on CCR3 (Hsa); IEA based on CCR5 (Hsa)
- ccr2: marker via orthology, IEA based on CCR5 (Hsa); IEA based on CX3CR1 (Hsa)
- cd28 (CD28 molecule): implicated via orthology, IEA based on CTLA4 (Hsa)
- cd40: implicated via orthology, IEA based on CD40 (Hsa)
- cd40lg: implicated via orthology, IEA based on Cd40lg (Mmu) | marker via orthology, IEA based on CD40LG (Hsa)
- cdkn1a: implicated via orthology, IEA based on Cdkn1a (Mmu)
- cfh (complement factor H): implicated via orthology, IEA based on CFH (Hsa)
- cfhl1: implicated via orthology, IEA based on CFH (Hsa)
- cfhl2: implicated via orthology, IEA based on CFH (Hsa)
- chaf1a: implicated via orthology, IEA based on CHAF1A (Hsa)
- ciita (class II, major histocompatibility complex, transactivator): implicated via orthology, IEA based on CIITA (Hsa)
- clu: marker via orthology, IEA based on CLU (Hsa)
- crp3: implicated via orthology, IEA based on CRP (Hsa)
- crp4: implicated via orthology, IEA based on CRP (Hsa)
- crp5: implicated via orthology, IEA based on CRP (Hsa)
- crp6: implicated via orthology, IEA based on CRP (Hsa)
- crp7: implicated via orthology, IEA based on CRP (Hsa)
- cxcr2: marker via orthology, IEA based on CXCR2 (Hsa)
- cyp1a: implicated via orthology, IEA based on CYP1A1 (Hsa)
- def6a: implicated via orthology, IEA based on Def6 (Mmu)
- def6b (DEF6 guanine nucleotide exchange factor b): implicated via orthology, IEA based on Def6 (Mmu)
- dnase1: implicated via orthology, IEA based on DNASE1 (Hsa); IEA based on Dnase1 (Mmu)
- dnmt1: marker via orthology, IEA based on DNMT1 (Hsa)
- elna: implicated via orthology, IEA based on ELN (Hsa)
- elnb: implicated via orthology, IEA based on ELN (Hsa)
- ep300a: implicated via orthology, IEA based on Ep300 (Mmu)
- ep300b: implicated via orthology, IEA based on Ep300 (Mmu)
- epor: implicated via orthology, IEA based on EPOR (Hsa)
- esr2a: marker via orthology, IEA based on ESR2 (Hsa) | implicated via orthology, IEA based on ESR2 (Hsa)
- esr2b: marker via orthology, IEA based on ESR2 (Hsa) | implicated via orthology, IEA based on ESR2 (Hsa)
- f2 (coagulation factor II, thrombin): implicated via orthology, IEA based on F2 (Hsa)
- fas: implicated via orthology, IEA based on FAS (Hsa); IEA based on Fas (Mmu) | marker via orthology, IEA based on FAS (Hsa)
- gadd45aa: implicated via orthology, IEA based on Gadd45a (Mmu)
- gadd45ab: implicated via orthology, IEA based on Gadd45a (Mmu)
- gstm.1 (glutathione S-transferase mu, tandem duplicate 1): implicated via orthology, IEA based on GSTM1 (Hsa)
- gstm.2: implicated via orthology, IEA based on GSTM1 (Hsa)
- hbl1: implicated via orthology, IEA based on MBL2 (Hsa)
- hbl2: implicated via orthology, IEA based on MBL2 (Hsa)
- hbl4: implicated via orthology, IEA based on MBL2 (Hsa)
- hsp70.1: implicated via orthology, IEA based on HSPA1A (Hsa), HSPA1L (Hsa)
- hsp70.3 (heat shock cognate 70-kd protein, tandem duplicate 3): implicated via orthology, IEA based on HSPA1A (Hsa), HSPA1L (Hsa)
- hsp70l: implicated via orthology, IEA based on HSPA1A (Hsa), HSPA1L (Hsa)
- hspa1b: implicated via orthology, IEA based on HSPA1A (Hsa), HSPA1L (Hsa)
- hspd1: marker via orthology, IEA based on HSPD1 (Hsa)
- ifih1: implicated via orthology, IEA based on Ifih1 (Mmu)
- ifng1: marker via orthology, IEA based on IFNG (Hsa)
- ifng1r: marker via orthology, IEA based on IFNG (Hsa)
- il10 (interleukin 10): implicated via orthology, IEA based on IL10 (Hsa)
- il13: marker via orthology, IEA based on IL13 (Hsa)
- il17a/f1: marker via orthology, IEA based on IL17A (Hsa)
- il17a/f3 (interleukin 17a/f3): marker via orthology, IEA based on IL17A (Hsa)
- il1b: implicated via orthology, IEA based on IL1B (Hsa)
- il1fma: marker via orthology, IEA based on IL1RN (Hsa)
- il21: implicated via orthology, IEA based on IL21 (Hsa)
- il21r.1: implicated via orthology, IEA based on IL21R (Hsa)
- il21r.2: implicated via orthology, IEA based on IL21R (Hsa)
- il23r: marker via orthology, IEA based on IL23R (Hsa)
- im:7151449: marker via orthology, IEA based on CD46 (Hsa)
- inaa (internexin neuronal intermediate filament protein, alpha a): implicated via orthology, IEA based on INA (Hsa)
- inab: implicated via orthology, IEA based on INA (Hsa)
- inpp5d: implicated via orthology, IEA based on Inpp5d (Mmu)
- irf5: implicated via orthology, IEA based on IRF5 (Hsa)
- irf8: implicated via orthology, IEA based on IRF8 (Hsa)
- jak1: implicated via orthology, IEA based on Jak1 (Mmu)
- junba: implicated via orthology, IEA based on Junb (Mmu)
- junbb (JunB proto-oncogene, AP-1 transcription factor subunit b): implicated via orthology, IEA based on Junb (Mmu)
- lbr: implicated via orthology, IEA based on Lbr (Mmu)
- ldlra: marker via orthology, IEA based on LDLR (Hsa)
- ldlrb: marker via orthology, IEA based on LDLR (Hsa)
- lyn: implicated via orthology, IEA based on Lyn (Mmu)
- man2a1: implicated via orthology, IEA based on Man2a1 (Mmu)
- mbl2: implicated via orthology, IEA based on MBL2 (Hsa) | marker via orthology, IEA based on SFTPD (Hsa)
- mhc2d8.45b1: implicated via orthology, IEA based on HLA-DQB1 (Hsa), HLA-DRB1 (Hsa)
- mhc2dab: implicated via orthology, IEA based on HLA-DQB1 (Hsa), HLA-DRB1 (Hsa)
- mhc2dbb: implicated via orthology, IEA based on HLA-DQB1 (Hsa), HLA-DRB1 (Hsa)
- mhc2dcb: implicated via orthology, IEA based on HLA-DQB1 (Hsa), HLA-DRB1 (Hsa)
- mhc2dgb: implicated via orthology, IEA based on HLA-DQB1 (Hsa), HLA-DRB1 (Hsa)
- mims2: implicated via orthology, IEA based on Mims2 (Mmu)
- mir146a: marker via orthology, IEA based on MIR146A (Hsa)
- mki67 (marker of proliferation Ki-67): marker via orthology, IEA based on MKI67 (Hsa)
- mmd: marker via orthology, IEA based on MMD (Hsa)
- mt-atp6: implicated via orthology, IEA based on MT-ATP6 (Hsa)
- mta2: implicated via orthology, IEA based on Mta2 (Mmu)
- nod2: implicated via orthology, IEA based on NOD2 (Hsa) | marker via orthology, IEA based on NOD2 (Hsa)
- p2ry12: marker via orthology, IEA based on P2RY12 (Hsa)
- pgfa: marker via orthology, IEA based on PGF (Hsa)
- pgfb: marker via orthology, IEA based on PGF (Hsa)
- polb: implicated via orthology, IEA based on Polb (Mmu)
- pparg: implicated via orthology, IEA based on Pparg (Mmu)
- ppp2r2ba: marker via orthology, IEA based on PPP2R2B (Hsa)
- ppp2r2bb: marker via orthology, IEA based on PPP2R2B (Hsa)
- prdm1a: implicated via orthology, IEA based on Prdm1 (Mmu)
- prdm1b: implicated via orthology, IEA based on Prdm1 (Mmu)
- prf1.1: marker via orthology, IEA based on PRF1 (Hsa)
- prf1.2 (perforin 1.2): marker via orthology, IEA based on PRF1 (Hsa)
- prf1.3: marker via orthology, IEA based on PRF1 (Hsa)
- prf1.5: marker via orthology, IEA based on PRF1 (Hsa)
- prf1.6: marker via orthology, IEA based on PRF1 (Hsa)
- prf1.7: marker via orthology, IEA based on PRF1 (Hsa)
- prf1.9 (perforin 1.9): marker via orthology, IEA based on PRF1 (Hsa)
- ptpn22: implicated via orthology, IEA based on PTPN22 (Hsa)
- ptprc: implicated via orthology, IEA based on Ptprc (Mmu)
- rassf5: implicated via orthology, IEA based on Rassf5 (Mmu)
- rc3h1a: implicated via orthology, IEA based on Rc3h1 (Mmu)
- rc3h1b: implicated via orthology, IEA based on Rc3h1 (Mmu)
- ro60: implicated via orthology, IEA based on Ro60 (Mmu)
- rpl12: implicated via orthology, IEA based on RPL12 (Hsa)
- rpl14: implicated via orthology, IEA based on RPL14 (Hsa)
- rxraa: implicated via orthology, IEA based on Rxra (Mmu)
- rxrab: implicated via orthology, IEA based on Rxra (Mmu)
- sele: marker via orthology, IEA based on SELL (Hsa), SELP (Hsa)
- selp: marker via orthology, IEA based on SELP (Hsa)
- si:cabz01093077.1: marker via orthology, IEA based on CCR3 (Hsa)
- si:ch211-286b5.8: implicated via orthology, IEA based on Fcgr2b (Mmu)
- si:dkey-78a14.4: implicated via orthology, IEA based on NAT2 (Hsa)
- si:dkey-78a14.5: implicated via orthology, IEA based on NAT2 (Hsa)
- si:rp71-1f1.5: implicated via orthology, IEA based on NAT2 (Hsa)
- slc11a2 (solute carrier family 11 member 2): implicated via orthology, IEA based on SLC11A1 (Hsa)
- snrnp70: implicated via orthology, IEA based on SNRNP70 (Hsa)
- snrpc: implicated via orthology, IEA based on SNRPC (Hsa)
- snrpd1: implicated via orthology, IEA based on SNRPD1 (Hsa), Snrpd1 (Rno)
- snrpd2: implicated via orthology, IEA based on SNRPD2 (Hsa)
- snrpd3: implicated via orthology, IEA based on SNRPD3 (Hsa)
- snrpd3l: implicated via orthology, IEA based on SNRPD3 (Hsa)
- sod2: implicated via orthology, IEA based on SOD2 (Hsa)
- stat4: implicated via orthology, IEA based on STAT4 (Hsa)
- tab2: marker via orthology, IEA based on TAB2 (Hsa)
- tab3: marker via orthology, IEA based on TAB3 (Hsa)
- tap1: implicated via orthology, IEA based on TAP1 (Hsa)
- tap2a: implicated via orthology, IEA based on TAP2 (Hsa)
- tap2c: implicated via orthology, IEA based on TAP2 (Hsa)
- tap2t: implicated via orthology, IEA based on TAP2 (Hsa)
- tfpia (tissue factor pathway inhibitor a): marker via orthology, IEA based on TFPI (Hsa)
- thbd: marker via orthology, IEA based on THBD (Hsa)
- tlr5a: implicated via orthology, IEA based on TLR5 (Hsa)
- tlr5b: implicated via orthology, IEA based on TLR5 (Hsa)
- tlr7: implicated via orthology, IEA based on TLR7 (Hsa), Tlr7 (Mmu)
- tlr9: implicated via orthology, IEA based on TLR9 (Hsa)
- tnfa (tumor necrosis factor a (TNF superfamily, member 2)): implicated via orthology, IEA based on TNF (Hsa)
- tnfb: implicated via orthology, IEA based on TNF (Hsa)
- tnfrsf1a: marker via orthology, IEA based on TNFRSF1A (Hsa)
- tnfrsf1b (tumor necrosis factor receptor superfamily, member 1B): marker via orthology, IEA based on TNFRSF1B (Hsa) | implicated via orthology, IEA based on TNFRSF1B (Hsa)
- traf3ip2a: implicated via orthology, IEA based on Traf3ip2 (Mmu)
- traf3ip2b: implicated via orthology, IEA based on Traf3ip2 (Mmu)
- unc93b1: implicated via orthology, IEA based on Unc93b1 (Mmu)
- vcam1a: marker via orthology, IEA based on VCAM1 (Hsa)
- vcam1b: marker via orthology, IEA based on VCAM1 (Hsa)
- vim: implicated via orthology, IEA based on VIM (Hsa)
- viml: implicated via orthology, IEA based on VIM (Hsa)
- zgc:101040: implicated via orthology, IEA based on NAT2 (Hsa)
- zgc:103601: implicated via orthology, IEA based on NAT2 (Hsa)

Further genes annotated to more specific terms (20):
- bfb (complement component bfb)
- cfb (complement factor B)
- cfbl (complement factor b, like)
- col1a1a (collagen, type I, alpha 1a)
- col1a1b (collagen, type I, alpha 1b)
- csf1a (colony stimulating factor 1a (macrophage))
- csf1b (colony stimulating factor 1b (macrophage))
- egf (epidermal growth factor)
- epx (eosinophil peroxidase)
- itgam.2 (integrin, alpha M (complement component 3 receptor 3 subunit), tandem duplicate 2)
- mhc2daa (major histocompatibility complex class II DAA gene)
- mhc2dga (major histocompatibility complex class II DGA gene)
- mpx (myeloid-specific peroxidase)
- nr3c1 (nuclear receptor subfamily 3, group C, member 1 (glucocorticoid receptor))
- otub1a (OTU deubiquitinase, ubiquitin aldehyde binding 1a)
- otub1b (OTU deubiquitinase, ubiquitin aldehyde binding 1b)
- si:busm1-194e12.8 (si:busm1-194e12.8)
- snrpe (small nuclear ribonucleoprotein polypeptide E)
- tnfrsf11b (tumor necrosis factor receptor superfamily, member 11b)
- zgc:123107 (zgc:123107)
